zinc:proton antiporter activity
Sus scrofa, Gene Ontology annotations

Enables the transfer of zinc from one side of a membrane to the other according to the reaction: H+(out) + Zn2+(in) = H+(in) + Zn2+(out).

Identifier: GO:0140826
Parent terms: is a zinc ion transmembrane transporter activity; is a metal cation:proton antiporter activity
Aspect: molecular function
Evidence codes: IEA electronic annotation; ISS sequence or structural similarity

Genes annotated directly (3):
- SLC11A1 (solute carrier family 11 member 1): enables, ISS
- SLC30A2 (solute carrier family 30 member 2): enables, IEA
- SLC30A8 (solute carrier family 30 member 8): enables, IEA
